Organism: Homo sapiens
Source: Rat Genome Database disease ontology annotations
Evidence codes: IAGP association of genotype and phenotype

Genes annotated directly (1):
- MLIP (muscular LMNA interacting protein): IAGP from OMIM; IAGP from ClinVar PMID:25741868

Disease: myopathy with myalgia, increased serum creatine kinase, and with or without episodic rhabdomyolysis 1
A muscular disease characterized by the onset of muscle cramping and stiffness on exertion in infancy or early childhood, although later (even adult) onset has also been reported that has material basis in homozygous or compound heterozygous mutation in the MLIP gene on chromosome 6p12.
Identifier: DOID:0061183
Synonyms: MMCKR1
Parent terms: is a autosomal recessive disease; is a Myopathy with myalgia, increased serum creatine kinase, and with or without episodic rhabdomyolysis
